Disease: multiple symmetric lipomatosis
Species: Caenorhabditis elegans
Database: Alliance of Genome Resources disease annotations
Description: A condition characterized by the growth of unencapsulated masses of ADIPOSE TISSUE symmetrically deposited around the neck, shoulders, or other sites around the body.
Identifier: DOID:14116
Synonyms: benign symmetrical lipomatosis; cephalothoracic lipodystrophies; cephalothoracic lipodystrophy; cervical symmetrical lipomatosis; familial benign cervical lipomatosis; Launois-Bensaude's lipomatosis
Parent terms: is a lipomatosis
Evidence codes: IEA electronic annotation

Associated genes (1):
- fzo-1 (Transmembrane GTPase fzo-1): implicated via orthology, IEA based on MFN2 (Hsa)
